Organism: Escherichia coli K-12
Source: Gene Ontology annotations
Aspect: molecular function
Evidence codes: EXP inferred from experiment; IBA biological aspect of ancestor; IDA direct assay; IEA electronic annotation

Genes annotated directly (4):
- deoD: enables, IDA PMID:21672603; IDA PMID:235429; IDA PMID:30337572; IEA; 1 more
- ppnP: enables, IDA PMID:27941785; IEA; IBA
- xapA: enables, IDA PMID:10400599; IDA PMID:15808857; IDA PMID:17151449; IDA PMID:3042752; 4 more
- yfiH: enables, IDA PMID:31978345; IEA

GO term: purine-nucleoside phosphorylase activity
Catalysis of the reaction: purine nucleoside + phosphate = purine + alpha-D-ribose 1-phosphate.
Identifier: GO:0004731
Parent terms: is a pentosyltransferase activity
Child terms with annotated genes: S-methyl-5-thioadenosine phosphorylase activity (1); guanosine phosphorylase activity (3)
